# hsa-miR-1287-5p

Organism: Homo sapiens
Source: DIANA-TarBase v9

Targets supported by Chimeric fragments (1):
- PRKACB (protein kinase cAMP-activated catalytic subunit beta)

Targets supported by HITS-CLIP (1057):
KBTBD2, PCDHGA1, ZFP91, BTBD3, CCDC88C, KDM3B, ZFPM1, DHRSX, GATA2, PAPOLA, PCDHGA12, MARK2, FADS3, PPP3R1, HACD2, NCOA4, IRAK1, MOSPD3, HLA-DPA1, HAUS3, ZCCHC2, ATP5F1D, ZBTB44, TP53BP1, MTERF3,
PSMD1, CTNNB1, NIBAN2, SLC9A6, VCP, CPEB4, PPP1R13B, EP300, UBE2M, PRDM2, UBN1, ARHGAP35, VMP1, NUTF2, ALDOA, PREB, R3HDM1, POMGNT2, ENSG00000285238, CAPZB, ATF2, HSPA4, TMEM131, NOP56, KCNA3,
LOC122526780, ZFAND3, CPEB3, TJP1, CNOT6, TIMP3, CHD3, SIPA1L1, BACE1, PCDHA7, USP33, USP38, BLTP2, PCDHAC2, ATMIN, PCDHA9, GAS7, ZMYM2, PIP5K1A, ENSG00000258529, DAG1, BFAR, DELE1, MACIR, ZC3H14,
EI24, DTX2, LEMD3, IDE, DICER1, WTAP, STRADA, TGM2, SERBP1, CEP350, SEH1L, CCNI, ATP6V1G1, MAST4, FGFR1OP2, LRRC58, DOCK5, MYOM2, PCDHA4, DENR, USP54, NT5C2, SRSF5, GLCCI1, DPP3,
RALGAPB, SPRY2, CIB1, DCUN1D1, DUSP3, LPGAT1, PCDHGA10, PIK3R3, SOX5, ERBIN, TOP2B, UNC5A, HNRNPA0, TM9SF1, NR3C1, LRRC32, RYR2, TMEM138, PRDX6, SF3B1, ORC5, PRDM5, CRBN, RMC1, PCDHGB1,
CUL1, ZNF430, PCDHGC3, BMERB1, PIK3R1, NUP58, PSMB4, ADAMTS19, LSM14A, WASL, PPP2R5C, SMARCA4, UBR7, ITGB3, STX1B, LMLN, HIP1, CAMK2B, MAML3, SLC10A3, OBI1, FLNC, POP7, UBE2A, PDXK,
KMT2C, ZC3H11A, EXOC5, BMP1, BDP1, TTI1, ACBD5, TDRD7, SREBF1, PCDHGA5, SMG1, MLLT10, RFFL, CCDC28A, ALG9, FLNB, DBN1, MYOM1, HMCN1, KAT6B, IRS1, MBD5, BICRA, UBXN4, PCDHGA4,
SNRPB2, ADGRL2, GNL3, MCM2, VIM, SLC7A6, AK4, ATP11B, KMT2A, NPAS2, FOXK2, GATA3, WDR3, GPATCH8, UBQLN2, EXOSC10, PRR14L, SPAG9, BAHD1, AP2A2, FGD6, PDCD6IP, SMCHD1, ENSG00000288698, TTC28,
HSPB1, RSRC2, DCAF10, MYO6, SLC25A36, TTC19, ENSG00000290315, ENSG00000288564, PEAK1, MYL2, QARS1, SH3RF1, HOXA13, TRIM66, GLCE, NME1, DAZAP2, NPTX2, SPPL3, ATP10D, APMAP, MAML2, PSMC2, SETDB2, PRKDC,
KIF23, RBFOX2, FGFRL1, BCAS2, SYTL2, DNAJB9, NME2, POLR1B, ATXN1L, CBLB, ERF, RXYLT1, TRIO, CHD9, GRB10, ZNF629, AKAP6, CPEB1, SNX12, RALGPS2, MTO1, ARL3, NME1-NME2, NCOA3, GOLGB1,
CNKSR2, CTDSPL2, MACF1, ZNF207, ZNF319, EIF4B, GIGYF2, CTSD, CAV1, CHMP4B, PFKFB4, PHF3, HOOK1, BNIP2, JARID2, SKIL, PCDHGA9, CREBBP, DGAT1, CTSA, ZFP91-CNTF, MAP1B, MICAL3, TARS1, NFATC3,
RCOR3, EDF1, UTP14A, SEMA4C, EGR3, PCDHGB4, KCNH7, CCDC82, TMX2-CTNND1, MAGI1, POLR2C, ELOB, DES, FAM3A, SNX30, ENSG00000286239, ACTN1, UBE3C, SERPINB6, ETV1, FLOT2, TTBK2, GOLGA2, JAM2, MYH9,
FBXL4, WNK1, PLAT, CCT5, FN1, WIPI1, PARP2, SYBU, KDM5D, MED10, PKP1, HCFC2, HERC1, SCAP, PEA15, ZCCHC3, HCFC1, SERPINE1, INF2, HMGXB3, NUP98, THRAP3, UBQLN4, EEIG1, SLK,
VAC14, POLDIP3, CNOT3, RUFY1, HSP90AB1, EIF4G1, SQLE, CENPO, PCDHA1, CTCF, PABPC1, MYH7B, GTF2E2, CLASP2, PARD3, GABRB3, PCDHA13, PCDHA10, FLOT1, SNX14, PPP1R26, RPL32, STC1, LPCAT4, CPSF6,
ELAPOR1, HIPK2, RARA, STRN4, ACACA, MTDH, TMUB1, CCND1, ZNF71, PTPRF, DUSP10, IQSEC1, CDC42BPB, ELK4, PHACTR1, ZFHX3, TIMP2, CALU, JPH1, ALG8, NDC80, UGGT1, TMEM59, CCDC138, TRMT1L,
GIGYF1, NCAPH, GOSR2, GOT2, TESK1, TLCD4-RWDD3, ABCB6, CORO1C, KIAA0586, MATN2, PLIN3, PRAG1, UNKL, KIAA0753, SMAD5, HEATR5B, FOXA1, PLK4, THBS1, EIF3L, TBC1D9, MYLIP, ARHGEF7, IPO7, PPT1,
MDH1, DHX37, DDAH1, TNS3, SRCAP, USP13, ZFAND2A, IRS2, USP7, CDC42BPA, MAP3K9, IPO5, CPTP, COPB2, MRGBP, PRLR, LMAN1, POMGNT1, NUP188, FBXO16, TTLL12, SPATA33, PDK2, CNOT1, PCM1,
GMPS, GPN3, PCDHGA6, TBL1XR1, BCL9L, HBP1, CENPE, GGA2, EMG1, ESR1, P3R3URF-PIK3R3, MYL9, ENSG00000290263, MAP2, BAG5, HSPA8, TMEM39A, YY1AP1, GUCD1, MSI2, LFNG, HNRNPA3, PUM1, MIER3, NR2C2,
INO80D, RBBP6, ZZEF1, STRBP, UBE2B, LRP5, MTF2, PCDHGA2, SPIN1, DPP8, RBM26, USP22, ENSG00000198211, SENP1, CPLANE1, NBEA, SPART, ARHGDIA, SEC23B, NRARP, VANGL1, TBC1D4, NAV2, MCM6, MAP7D2,
SIN3A, USP21, MEX3D, SNTB2, AARS1, GNA11, GSS, P2RX5-TAX1BP3, KDM5B, TMPO, TRIM32, SPTAN1, AP4B1, FOXM1, MAP2K1, ABCF1, MRE11, EFEMP1, XRCC5, PTPN14, PAK2, JPT2, SPTBN1, DDX17, ARID1A,
GTF3C5, KRT19, LRP12, MED17, HERPUD2, ARHGEF18, RREB1, KDM2B, EPAS1, COPG1, AMFR, FAM222B, MAPK14, MEGF9, PCDHGB3, USP34, TEX10, ENSG00000267748, ARFIP2, SLC25A15, MCM3AP, TRIM33, NFIL3, KLHDC3, SERINC2,
ZNF362, ZRANB2, WWP1, VPS25, MGLL, SDCBP, SLC25A4, PNRC1, TRIB2, EEF1A2, UBR3, COG4, SEC31A, TSPAN2, H3C13, ZC3H18, PSME3, POGZ, LENG8, SPEN, TLR4, PEX6, MAMDC2, MIS12, RFC2,
BAG6, NFYC, ZBED6, EDC4, MIA2, CLDN3, TEAD3, ENSG00000290146, MMP16, ATXN2L, SNU13, BUD31, PRDX4, HEG1, DSP, CPSF3, PRKCZ, MAVS, VPS13C, HDLBP, NOLC1, EIF4H, ARFIP1, VPS29, HNRNPM,
SNX18, GPC1, GLYCTK, CPNE2, CIPC, MDH2, ARPC1A, FMNL2, ZFAND5, ARHGAP5, ENSG00000125695, GAPVD1, SEC24A, UBE2D2, TIMM9, SH3BP5, DDX18, RHOG, C21orf58, UBTF, EIF4A2, PHB2, TUG1, PCDHGA11, ENSG00000288699,
PRRC2C, SIX1, SLC25A5, STIP1, RBM39, ALG13, MAPK1IP1L, STK26, FXR2, RRM2, ENC1, NFE2L1, NR6A1, TRERF1, ENSG00000287856, RABEP1, NFATC2, KCTD3, CASZ1, MAGI3, PRKAR1B, PPP6R2, PLEKHA7, MLEC, CANX,
VPS8, CACNG4, CARMIL1, PCBP2, DHX34, FAM193A, NCAM2, NAV1, NOM1, ZSWIM6, GFRA1, UBA1, SMG8, SYNGR1, CREB3L1, RPN2, GDAP2, PCDHGB5, BRI3BP, RNF10, MYO18A, VARS1, TCAIM, PCDHAC1, BNIP3L,
PROSER3, IGF1R, HAPSTR1, DDX51, EML4, STAU1, OBSL1, NCAPD3, PCDHGA8, ODF2, TCF7L2, CLOCK, GRIN1, FOCAD, ENSG00000261732, PPP2R5E, GNL1, ANGEL1, GORASP2, SIK3, PCDHGA7, MPDZ, MED24, PRXL2C, CTNND1,
RNF11, SCD5, CMTM4, PEG10, CNIH1, TET3, RBFOX3, CBR1, MPHOSPH8, E2F3, ALS2, FRMD4A, PIGM, MED26, VAMP2, KDM6A, EHBP1, RRAGA, ENSG00000254692, SLC71A2, CCSER1, CNTNAP1, NXF1, GNG12, CSNK1A1,
WWC3, DLGAP2, XRN2, ENSG00000282034, DR1, ENSG00000272822, ADD3, BZW2, FUS, HNRNPH3, DENND2B, MEX3A, ATP5F1B, CCSER2, FLNA, EIF4A3, OGA, ARHGEF12, PHF12, ARL8B, PHLPP2, ATR, UBL3, FAM219A, EXT1,
TNRC6B, SC5D, USF2, CCNT1, APBB3, CDS2, PCDHA6, SRGAP1, DAP, NFIX, DHX9, TMCC1, HGS, EIF4EBP2, FSCN1, PI4KA, HECTD1, PTK2B, BRD4, CALM1, MRPS26, VAT1, SULF2, PCDHGC5, ENSG00000250644,
TSNAX, CDK1, ACADVL, TANC2, SPOPL, SREBF2, PHKA2, SLC27A4, PCDH1, ENSG00000266086, ITGAV, MMP15, PAK1, ASF1B, SLC30A3, LIMD2, HERC4, NAB1, MRPL2, SLC7A2, DIP2B, RAB7A, CEMIP, SMURF1, RAPGEF1,
KANK2, RPLP0, CCNYL1, NOP2, CPD, PRPF19, MPDU1, DAGLB, CHERP, PTPRK, MLXIP, HIVEP1, ENSG00000284057, ABCA1, DHCR24, PTPN11, EIF2AK1, ROR1, PCDHA12, LPCAT1, BAG1, ZCCHC8, NFYA, PGRMC2, GPM6B,
IRF1, RASAL2, PHC3, MBTPS2, DHX33, NUP153, NHSL3, SUOX, PPP6R1, EP400, ATXN7, CNOT7, EIF3A, NDUFS1, BIRC6, MYO1C, TXLNA, PTCH1, CLSPN, OSBPL8, ATF7-NPFF, HEBP2, SAV1, VSTM2L, YWHAH,
SH3BP2, MED14, MGA, AGTPBP1, GTF2H1, CCDC6, ZBTB34, PURA, TUBGCP2, PHC1, VPS35, TBC1D9B, ATF7IP, CNEP1R1, GNS, UBQLN1, GABRB2, FBXO3, ATP6V1G2-DDX39B, ZFYVE26, C19orf33, HSPA4L, GOLGA4, HIF1A, ZNF768,
SHROOM2, XRN1, AFDN, TLN1, MID2, GHITM, RAB2B, PXDN, DST, MAPK6, DYNC1H1, DTNBP1, PCDHGC4, SRP72, NEK6, TMEM101, CCNT2, MBTPS1, UBP1, TRIM37, KDM4C, CDK12, ENSG00000273217, UHRF2, PPIG,
GABRA2, DDX56, NRAP, STRN3, CYRIB, SYNE2, RMDN3, BMPR2, THOC7, ANKRD50, ENTREP3, PCDHGB6, CCDC88A, SP1, ZNF462, DDX39B, QSER1, RFX7, UBE4A, CD200, ACTA1, NT5E, NPAT, CCT2, PTPN21,
PALM2AKAP2, DDIT4, FUBP1, SLC1A3, DHX32, SETD2, DIS3L, THUMPD3, PRPF8, ASAP1, GREB1, MED13, ARID2, NUDT21, MAN2A2, PTOV1, KTN1, CAPRIN2, AP2B1, BPTF, PFDN4, ENSG00000259753, DDX24, ENSG00000284820, FKBP5,
ABL1, ENSG00000258790, CEP104, PKP4, UGCG, TNFRSF21, PTP4A2, SIPA1L3, DLX1, CCT4, CDYL2, IRF7, HIRA, POLR2G, MAPKAPK2, MARCHF10, GON4L, MMADHC, ATRX, NAP1L4, RNF25, DDOST, TTN, DLG5, EGLN1,
ZNF106, SLC7A1, DDX39A, RPS7, CXXC5, PCDHGA3, ARIH1, TLK2, EIF2B4, SLC16A2, SELENON, MAPK9, ANTXR1, PIKFYVE, DNAJA2, ZNF275, MAP3K7, LAMB1, PCDHGB7, CIC, PIGW, CASK, PPP1CB, NIN, TTLL5,
CD2AP, NPLOC4, CRAMP1, CTNNAL1, PUM2, RAPGEF6, ARMCX2, CASC3, TNRC6C, MTUS1, WWC1, PEX1, METTL2A, PCNX1, FADS2, RAB1A, TRIB1, PCDHA8, SAP130, PCDHA5, TXNDC11, RWDD3, ENSG00000289517, FRAS1, GART,
AGO2, PTBP1, SERINC1, VPS13B, MAIP1, PTPN4, NCOR1, PCDHA2, DSTYK, PLEKHA8, UBOX5, MCMBP, PCDHA3, NEFM, MLLT6, TBL1X, NNT, PPP3CA, KIF21A, PCDHA11, SEC24B, TIMELESS, ANKRD17, EMC9, SUPT3H,
SMURF2, ZBTB21, MECR, ZNF532, OGFRL1, PRDX1, PAN3, COLGALT1, NAA60, YY1, PPP1R10, TASOR2, PALLD, DNAJC11, INPP5F, GPN1, OGDH, VPS39, PCNA, SLC30A9, MAP1A, ATN1, PCDHGB2, TAX1BP3, PSMA6,
HACD1, LGR4, SUPV3L1, PABIR2, MBNL1, ARFGEF2, IQGAP1

Targets supported by HITS-CLIP, PAR-CLIP (88):
GARRE1, SMG7, NUP214, ACTB, BHLHE40, WDR7, AKAP9, NCKAP1, RAD21, HIPK1, CAND1, CELF1, HELZ, HNRNPUL1, CLTC, YTHDC1, AAGAB, FAT1, RC3H2, KANSL3, PURB, ATF7, SETD5, FRS2, FIBP,
HSP90B1, RAB8B, H4C1, FMR1, TMEM164, ZCCHC14, KLHL15, HEATR1, GNG5, WDR45B, ELF1, SRRM2, ZBTB4, PCF11, HERPUD1, TSC22D2, CHD7, LOC112694756, NFAT5, SON, NRBP1, BAZ2A, ARID4B, KIF5B, STARD4,
RAP2C, RAPH1, TNPO3, MYCBP2, FBXL5, TCF4, XPO7, TIPARP, UBAP2L, SEC23A, UBR4, NDRG3, SAP30L, KMT2E, CCT3, COPB1, FRYL, RAD23B, COPA, HUWE1, ALCAM, NUP88, LDHA, UBE2Z, SH3PXD2A,
RAP1B, EEF2, ATXN7L3B, PIGT, HIPK3, PRKAR2A, GNA13, RBM12, AP1G1, RPRD2, XPO4, FAR1, NCOA6

Targets supported by PAR-CLIP (244):
GALNTL6, RGS1, TP63, TEX9, SKIC3, SOX14, NDUFAB1, USP40, FASTKD5, HAX1, PPP1R8, BTBD7, FNDC3B, IQCE, MDM2, PRKAG1, CDKL5, CAPN2, PHLPP1, CRLF3, MCL1, ULK1, MTF1, ACIN1, AGPS,
YWHAQ, KDELR2, PGK1, ZFP62, BCORL1, REV3L, BAZ2B, ANKRD27, TATDN3, SLC16A1, SAMTOR, SLC39A9, XPR1, RNASET2, PLCB3, ZDHHC5, OGT, FEM1C, PPP1CC, DYNLRB1, TAOK1, MT-ND2, TSR2, TYW2, IKZF3,
GNPDA1, ANGEL2, H2AX, B3GALNT2, PSME1, MAP2K2, RHOT1, EFCAB14, FAM168B, ATP11A, AP3M1, CFL2, PRKAR1A, LCOR, HSPBAP1, NKAPD1, EIF4ENIF1, RAPGEF2, COQ2, RBM38, BAG2, GAB1, MED1, RBM22, PPP4R2,
XRCC4, NXN, LATS2, INTS8, DYRK1A, SMTN, ANXA7, EFTUD2, CUX1, RUSF1, SGCB, NSD3, MAP3K5, TMPRSS3, COX5A, H2BC3, TEX30, MKLN1, ZNF652, ENY2, NAT10, SQSTM1, HASPIN, TENM2, ADPGK,
CDKN1B, TRAPPC13, GLIS3, RBM15B, FBN1, LONP2, CEP63, ZNF260, SRSF10, TSC22D1, RIPK2, SPON2, COL4A5, PIP4P2, SCRIB, MT-CO2, TRRAP, SZRD1, PSMA5, RABGEF1, PAFAH1B1, SIK2, RAD50, RAB11FIP2, SS18,
RLF, ZNF385A, ZBTB20, GPATCH2L, APPBP2, CD226, LUC7L2, TBC1D17, PCK2, VEZF1, MARCHF9, MEF2C, HAO1, CMPK1, NUFIP2, KMT2D, SFI1, EZR, SYT1, PLK3, CENPL, QRICH1, TEP1, IGFBP5, B4GALT6,
ST8SIA4, PPP2R1B, ZNF480, ZNF234, FBXO11, RPRD1A, THAP5, ASH1L, ACAP1, AFF4, AKAP11, IFIT5, NMT1, DTNA, CLCC1, RPL14, MT-ND4, CXCL12, B2M, FEZ2, TNRC6A, WBP1L, BPNT2, VCPIP1, PLEKHF2,
HSPH1, CCN4, PICALM, POU2F2, CYTH1, GOLGA8A, PNPT1, UBA6, MORC2, VEZT, CDKN2AIP, PATZ1, GANC, FRK, HIST1H3B, CAPZA2, RAB3D, USP14, PON2, NFIB, UBL7, ARID5B, LEF1, WDR26, CSDE1,
DHX36, PRELID3B, UBC, CD46, BTG2, CPEB2, YPEL3, RAF1, PCBP1, OAS2, RBL2, SVIL, SECISBP2L, CNOT8, H3C8, SH2B3, HIF1AN, EVPL, SMARCA2, ZBTB38, KIAA1191, ILF3, RTF1, NET1, PRMT1,
PCNT, KAT6A, JMJD1C, IGF2BP2, MARCKSL1, KSR1, VDAC3, KDM6B, MSL3, MT-CYB, PKM, PIK3CG, TRIM28, MACROD2, FASN, PRKAR2B, PPM1A, EVI5L, PPFIBP1
